Gene list: PMC5312331-oncotarget-07-59556-s004.xlsx-HPR-Tumor Vs Normal up-Unnamed 19
Species: Homo sapiens
Database: Enrichr library Rummagene signatures
Study: PMC5312331
Set type: gene sets mined from supplementary tables of open-access papers
Resource: https://rummagene.com/

Labelled up (32):
ADAM12, C8orf44-SGK3, CEL, CSRP1, DNER, ELF3, HMGB3, ICA1, IGFBP7, KLHDC9, LCORL, MNX1, MSRB3, NFAT5, NOS1AP, PRKAG1, PTPN14, RAB3GAP2, RARB, RBM39, RERE, SGK3, SIK2, SLC4A5, SLCO5A1,
SPP1, SRSF11, TCF7L1, TSNAX, TSTD1, UBXN10, ZNF664
